Hemophagocytic Syndrome
Homo sapiens, Enrichr library DisGeNET

Set type: genes associated with a disease
Resource: https://www.disgenet.org

Genes (13):
APCS, TRBV20OR9-2, IL2, IL10, RAB27A, PDLIM7, TNF, MIP, P2RX7, NCAM1, SH2D1A, LYST, ATF5
